m-AAA complex
Saccharomyces cerevisiae S288C, Gene Ontology annotations

Protease complex of the mitochondrial inner membrane that is involved in mitochondrial protein turnover and in processing of proteins imported into mitochondria.

Identifier: GO:0005745
Parent terms: is a inner mitochondrial membrane protein complex; is a peptidase complex
Aspect: cellular component
Evidence codes: IBA biological aspect of ancestor; IDA direct assay; IPI physical interaction

Genes annotated directly (2):
- YTA12 (m-AAA protease subunit YTA12): part of, IDA PMID:8681382; IPI PMID:8681382; IBA
- AFG3 (AAA family ATPase AFG3): part of, IDA PMID:8681382; IPI PMID:8681382; IBA
